Organism: Mus musculus
Source: Gene Ontology annotations
Aspect: biological process
Evidence codes: IDA direct assay; IEA electronic annotation; IMP mutant phenotype; ISO sequence orthology; ISS sequence or structural similarity; TAS traceable author statement

Genes annotated directly (5):
- Adamts13 (ADAM metallopeptidase with thrombospondin type 1 motif 13): involved in, IEA
- Ccl11 (C-C motif chemokine ligand 11): involved in, IEA
- Cited1 (Cbp/p300-interacting transactivator with Glu/Asp-rich carboxy-terminal domain 1): involved in, IDA PMID:9811838
- Jak3 (Janus kinase 3): involved in, TAS PMID:7594533; ISS; ISO
- Stat5b (signal transducer and activator of transcription 5B): acts upstream of or within, IMP PMID:9841920

Further genes annotated to more specific terms (31):
- Alad (aminolevulinate, delta-, dehydratase)
- Cdk4 (cyclin dependent kinase 4)
- Coro1a (coronin, actin binding protein 1A)
- Dcstamp (dendrocyte expressed seven transmembrane protein)
- Fasn (fatty acid synthase)
- Gata3 (GATA binding protein 3)
- Hsp90ab1 (heat shock protein 90 alpha (cytosolic), class B member 1)
- Hspa5 (heat shock protein family A (Hsp70) member 5)
- Il2rg (interleukin 2 receptor, gamma chain)
- Il4 (interleukin 4)
- Il4ra (interleukin 4 receptor, alpha)
- Impdh2 (inosine monophosphate dehydrogenase 2)
- Jak1 (Janus kinase 1)
- Keap1 (kelch-like ECH-associated protein 1)
- Lef1 (lymphoid enhancer binding factor 1)
- Mcm2 (minichromosome maintenance complex component 2)
- Mir511 (microRNA 511)
- Mrc1 (mannose receptor, C type 1)
- Nfil3 (nuclear factor, interleukin 3, regulated)
- Pml (promyelocytic leukemia)
- Rpl3 (ribosomal protein L3)
- Rplp0 (ribosomal protein lateral stalk subunit P0)
- Rps2 (ribosomal protein S2)
- Rufy4 (RUN and FYVE domain containing 4)
- Shpk (sedoheptulokinase)
- Stat5a (signal transducer and activator of transcription 5A)
- Stat6 (signal transducer and activator of transcription 6)
- Tcf7 (transcription factor 7, T cell specific)
- Tuba1b (tubulin, alpha 1B)
- Xbp1 (X-box binding protein 1)
- Xcl1 (chemokine (C motif) ligand 1)

GO term: response to interleukin-4
Any process that results in a change in state or activity of a cell or an organism (in terms of movement, secretion, enzyme production, gene expression, etc.) as a result of an interleukin-4 stimulus.
Identifier: GO:0070670
Synonyms: response to IL-4
Parent terms: is a response to cytokine
Child terms with annotated genes: cellular response to interleukin-4 (33)
